Organism: Homo sapiens
Source: Enrichr library PFOCR Pathways 2023
Set type: genes read from a pathway figure of a published paper
Resource: https://pfocr.wikipathways.org/

Genes (11):
IK, MAVS, MMP7, NLRC5, NLRP3, SMAD2, SMAD3, SMAD4, TRAF2, TRAF6, USP14

Gene list: PMC5313500 F2
Study: PMC5313500
